karyogamy involved in conjugation with cellular fusion
Candida dubliniensis CD36, Gene Ontology annotations

During sexual reproduction, the creation of a single nucleus from multiple nuclei as a result of fusing the lipid bilayers that surround each nuclei. This occurs after cytogamy.

Identifier: GO:0000742
Parent terms: is a karyogamy; part of conjugation with cellular fusion
Aspect: biological process
Evidence codes: IEA electronic annotation

Genes annotated directly (3):
- CD36_10560 (microtubule-binding protein): acts upstream of or within, IEA
- CD36_61060 (putative karyogamy protein): acts upstream of or within, IEA
- VPS22 (ESCRT-II subunit protein): acts upstream of or within, IEA
